Organism: Homo sapiens
Source: DSigDB
Evidence: approved drug, PubChem bioassay activity

Targets (5):
- CYP19A1 (cytochrome P450 family 19 subfamily A member 1): Potency 26.6032 uM
- DRD4 (dopamine receptor D4)
- DRD1 (dopamine receptor D1): EC50 0.028 uM
- DRD2 (dopamine receptor D2): Ki 6e-05 uM; EC50 0.0007 uM
- DRD3 (dopamine receptor D3)

Compound: Rotigotine
